Disease: amyotrophic lateral sclerosis type 15
Species: Drosophila melanogaster
Database: Alliance of Genome Resources disease annotations
Description: An amyotrophic lateral sclerosis that has material basis in mutation in the UBQLN2 gene on chromosome X.
Identifier: DOID:0060206
Synonyms: ALS15; amyotrophic lateral sclerosis 15; amyotrophic lateral sclerosis 15, with or without frontotemporal dementia; UBQLN2-RELATED DISORDER
Parent terms: is a amyotrophic lateral sclerosis; is a frontotemporal dementia
Evidence codes: IEA electronic annotation

Associated genes (2):
- Ubqn (Ubiquilin): implicated, CEA (Ubqn<1>) PMID:30804504 | implicated via orthology, IEA based on DSK2 (Sce), UBQLN2 (Hsa)
- CG31528 (uncharacterized protein): implicated via orthology, IEA based on UBQLN2 (Hsa)
